Organism: Mus musculus
Source: TFLink, small- and large-scale evidence

Targets (3):
- Epo (erythropoietin)
- Hif1a (hypoxia inducible factor 1, alpha subunit)
- Tfam (transcription factor A, mitochondrial)

Transcription factor: Vhl (von Hippel-Lindau tumor suppressor)
